Organism: Homo sapiens
Source: TFLink, small-scale evidence

Targets (45):
- ABCA3 (ATP binding cassette subfamily A member 3): chromatin immunoprecipitation assay, inferred by curator [GTRD, ReMap, TFactS_via_DoRothea]; PMID 22761861, 29126285, 27924024, 17890326
- ACACA (acetyl-CoA carboxylase alpha): chromatin immunoprecipitation assay, inferred by curator [GTRD, KEGG_via_DoRothEA, ReMap, TFactS_via_DoRothea]; PMID 29126285, 27899662, 22761861, 27924024, 12871210
- ACACB (acetyl-CoA carboxylase beta): chromatin immunoprecipitation assay, inferred by curator [KEGG_via_DoRothEA, ReMap, TRRUST]; PMID 29087512, 29126285, 12764144, 27899662
- ACAT2 (acetyl-CoA acetyltransferase 2): chromatin immunoprecipitation assay, inferred by curator [GTRD, TFactS_via_DoRothea]; PMID 12145168, 22761861, 27924024
- ACLY (ATP citrate lyase): chromatin immunoprecipitation assay, inferred by curator [GTRD, ReMap, TFactS_via_DoRothea, TRRUST]; PMID 29126285, 22761861, 10777536, 27924024, 29087512
- APOA5 (apolipoprotein A5): inferred by curator [TRRUST]; PMID 29087512, 16448983, 15317819
- AR (androgen receptor): inferred by curator [TRRUST]; PMID 20071336, 29087512
- BCL2L1 (BCL2 like 1): chromatin immunoprecipitation assay, inferred by curator [GTRD, ReMap, TRRUST]; PMID 29126285, 29087512, 16091421, 27924024
- CAV1 (caveolin 1): chromatin immunoprecipitation assay, inferred by curator [GTRD, TRRUST]; PMID 19808659, 29087512, 27924024
- CETP (cholesteryl ester transfer protein): electrophoretic mobility shift assay, inferred by curator [HTRI, TFactS_via_DoRothea, TRRUST]; PMID 10393213, 22761861, 29087512, 22900683
- CIC (capicua transcriptional repressor): chromatin immunoprecipitation assay, inferred by curator [GTRD, ReMap, TRRUST]; PMID 29087512, 29126285, 27924024, 17350599
- CYP4F2 (cytochrome P450 family 4 subfamily F member 2): chromatin immunoprecipitation assay, inferred by curator [GTRD, ReMap, TFactS_via_DoRothea]; PMID 22761861, 17142457, 29126285, 27924024
- CYP8B1 (cytochrome P450 family 8 subfamily B member 1): inferred by curator [TFactS_via_DoRothea]; PMID 22761861, 15249218
- FABP6 (fatty acid binding protein 6): inferred by curator [TRRUST]; PMID 11684682, 29087512
- FAS (Fas cell surface death receptor): inferred by curator [TRRUST]; PMID 12531699, 20173757, 9300785, 18420801, 29087512
- FASN (fatty acid synthase): chromatin immunoprecipitation assay, inferred by curator [GTRD, KEGG_via_DoRothEA, ReMap, TRRUST]; PMID 29126285, 12531699, 11790787, 27899662, 17449569, 20173757 and 5 more
- FDFT1 (farnesyl-diphosphate farnesyltransferase 1): chromatin immunoprecipitation assay, inferred by curator [GTRD, ReMap, TFactS_via_DoRothea, TRRUST]; PMID 29126285, 22761861, 27924024, 9575211, 29087512, 11008488 and 1 more
- FDPS (farnesyl diphosphate synthase): chromatin immunoprecipitation assay, inferred by curator [GTRD, ReMap, TFactS_via_DoRothea, TRRUST]; PMID 29126285, 8798690, 22761861, 27924024, 29087512, 9651391
- HK2 (hexokinase 2): electrophoretic mobility shift assay, inferred by curator [HTRI, TRRUST]; PMID 29087512, 14747281, 22900683
- HMGCR (3-hydroxy-3-methylglutaryl-CoA reductase): chromatin immunoprecipitation assay, inferred by curator [GTRD, ReMap, TFactS_via_DoRothea]; PMID 29126285, 22761861, 9651391, 27924024
- HMGCS1 (3-hydroxy-3-methylglutaryl-CoA synthase 1): chromatin immunoprecipitation assay, inferred by curator [GTRD, ReMap, TFactS_via_DoRothea]; PMID 29126285, 22761861, 9651391, 27924024
- HMOX1 (heme oxygenase 1): inferred by curator [TFactS_via_DoRothea, TRRUST]; PMID 17452746, 22761861, 29087512
- INSIG1 (insulin induced gene 1): chromatin immunoprecipitation assay, inferred by curator [GTRD, ReMap, TFactS_via_DoRothea]; PMID 22761861, 27924024, 29126285, 15073165
- IRS2 (insulin receptor substrate 2): inferred by curator [TFactS_via_DoRothea, TRRUST]; PMID 22761861, 29087512, 16091421, 15881188
- LDLR (low density lipoprotein receptor): chromatin immunoprecipitation assay, inferred by curator [GTRD, ReMap, TFactS_via_DoRothea, TRRUST]; PMID 29126285, 22153697, 12180145, 22761861, 27924024, 29087512 and 1 more
- LPIN1 (lipin 1): inferred by curator [TRRUST]; PMID 29087512, 19553673
- LRP1 (LDL receptor related protein 1): chromatin immunoprecipitation assay, electrophoretic mobility shift assay, inferred by curator [HTRI, ReMap, TFactS_via_DoRothea, TRRUST]; PMID 29126285, 20980003, 22761861, 29087512, 22900683
- MTTP (microsomal triglyceride transfer protein): chromatin immunoprecipitation assay, inferred by curator [GTRD, ReMap, TFactS_via_DoRothea]; PMID 22761861, 29126285, 27924024, 10455139
- NPC1 (NPC intracellular cholesterol transporter 1): chromatin immunoprecipitation assay, inferred by curator [GTRD, ReMap, TFactS_via_DoRothea]; PMID 22761861, 18272928, 29126285, 27924024
- NR0B2 (nuclear receptor subfamily 0 group B member 2): inferred by curator [TFactS_via_DoRothea, TRRUST]; PMID 22761861, 29087512, 15123650
- PCK1 (phosphoenolpyruvate carboxykinase 1): chromatin immunoprecipitation assay, inferred by curator [GTRD, ReMap, TRRUST]; PMID 14744869, 29087512, 29126285, 27924024
- PCSK9 (proprotein convertase subtilisin/kexin type 9): chromatin immunoprecipitation assay, inferred by curator [GTRD, ReMap, TRRUST]; PMID 27924024, 29087512, 29126285, 17921436
- PCYT2 (phosphate cytidylyltransferase 2, ethanolamine): chromatin immunoprecipitation assay, inferred by curator [GTRD, ReMap, TFactS_via_DoRothea]; PMID 11483628, 22761861, 29126285, 27924024
- PDHX (pyruvate dehydrogenase complex component X): inferred by curator [TRRUST]; PMID 29087512, 16091421
- PDX1 (pancreatic and duodenal homeobox 1): inferred by curator [TRRUST]; PMID 29087512, 16091421
- PIK3R3 (phosphoinositide-3-kinase regulatory subunit 3): chromatin immunoprecipitation assay, inferred by curator [GTRD, ReMap, TFactS_via_DoRothea]; PMID 17452746, 22761861, 29126285, 27924024
- PPARG (peroxisome proliferator activated receptor gamma): inferred by curator [TRRUST]; PMID 29087512, 10409739
- PTGS2 (prostaglandin-endoperoxide synthase 2): inferred by curator [TFactS_via_DoRothea]; PMID 15716578, 22761861
- RETN (resistin): inferred by curator [TFactS_via_DoRothea]; PMID 22761861, 12730330
- SCD (stearoyl-CoA desaturase): chromatin immunoprecipitation assay, inferred by curator [GTRD, KEGG_via_DoRothEA, ReMap, TFactS_via_DoRothea, TRRUST]; PMID 29126285, 27899662, 11414710, 22761861, 27924024, 29087512
- SCD5 (stearoyl-CoA desaturase 5): inferred by curator [KEGG_via_DoRothEA, TRRUST]; PMID 29087512, 27899662, 22510410
- SLC2A4 (solute carrier family 2 member 4): inferred by curator [TFactS_via_DoRothea]; PMID 22761861, 16787385
- SQLE (squalene epoxidase): chromatin immunoprecipitation assay, inferred by curator [GTRD, ReMap, TFactS_via_DoRothea]; PMID 29126285, 17027328, 12083769, 22761861, 27924024
- SV2A (synaptic vesicle glycoprotein 2A): inferred by curator [TFactS_via_DoRothea]; PMID 17452746, 22761861
- THRSP (thyroid hormone responsive): chromatin immunoprecipitation assay, inferred by curator [ReMap, TRRUST]; PMID 29126285, 29087512, 22672904

Transcription factor: SREBF1 (sterol regulatory element binding transcription factor 1)
